Organism: Homo sapiens
Source: Harmonizome dataset GO Biological Process Annotations 2015
Set type: biological process

Genes (1066):
ABHD6, ABL1, ABL2, ACAA2, ACHE, ACKR3, ACOD1, ACVR1, ACVR1C, ADA, ADAM17, ADAMTS12, ADAMTSL2, ADAR, ADGRA2, ADH7, ADIPOQ, ADORA1, ADRA1A, ADRA2A, ADRA2B, ADRA2C, ADRB2, ADRB3, AGT,
AGTR2, AHSG, AIDA, AJUBA, AKAP10, AKT1, AKT1S1, AMBP, AMER1, AMER2, AMHR2, ANKRD26, ANKRD6, AP2A1, AP2A2, AP2B1, AP2M1, AP2S1, APC, APC2, APCDD1, APOA1, APOD, APOE, AR,
ARAP3, ARF1, ARHGAP24, ARHGAP35, ARHGEF1, ARHGEF11, ARHGEF12, ARHGEF2, ARHGEF7, ARRB2, ASH1L, ASPN, ASXL1, ATAD1, ATP2B4, ATXN1, ATXN7, AVP, AVPR1A, AXIN1, AXIN2, BAG5, BAMBI, BANK1, BARX1,
BAX, BCHE, BCL2, BCL2A1, BCL2L1, BCL2L10, BCL2L12, BCL2L2, BCL6, BCL9L, BDKRB2, BDNF, BECN2, BEND6, BICC1, BICD1, BIRC6, BMAL1, BMF, BMP2, BMP4, BMP5, BMP7, BMP8A, BMPER,
BPIFB1, BRAF, BRAP, BRCA1, BTRC, C1QBP, C1QL4, C1QTNF3, CABP1, CACTIN, CALR, CARD19, CARD8, CARTPT, CASP8, CAV1, CAV2, CAV3, CAVIN3, CBL, CBLB, CBLC, CBY1, CCAR2, CCDC22,
CCL5, CCND1, CD109, CD300A, CD38, CD3E, CD44, CD46, CD74, CDC34, CDC42, CDH1, CDH2, CDKN2D, CER1, CFLAR, CHAC1, CHD8, CHMP4A, CHMP4B, CHP1, CHRD, CHRDL1, CHRDL2, CHST11,
CIB1, CIDEA, CILP, CISH, CITED1, CLN3, CLOCK, CLTA, CLU, CMYA5, CNKSR3, CNMD, CNOT1, CNOT2, CNOT9, CNR2, COL2A1, CREB3, CREB3L1, CREBRF, CRH, CRHBP, CRHR1, CRHR2, CRIPAK,
CRIPTO, CRTC3, CRY1, CRY2, CSF2, CSK, CTH, CTHRC1, CTNNA1, CTNNB1, CTNNBIP1, CTNND1, CTTN, CUL3, CX3CL1, CX3CR1, CXCL12, CXCL8, CYLD, CYP26A1, CYP26B1, CYP26C1, CYP7B1, DAB1, DAB2,
DAB2IP, DACT1, DACT2, DACT3, DAG1, DAND5, DAPK1, DDIT3, DDIT4, DDIT4L, DDX3X, DEFB114, DEPTOR, DGKZ, DHRS3, DHX58, DKK1, DKK2, DKK3, DKK4, DLC1, DLG1, DLK1, DLK2, DLX1,
DLX2, DNAJA1, DRAXIN, DRD1, DRD2, DRD3, DRD5, DUSP1, DUSP10, DUSP14, DUSP16, DUSP18, DUSP19, DUSP2, DUSP21, DUSP22, DUSP26, DUSP3, DUSP4, DUSP5, DUSP6, DUSP7, DUSP8, DUSP9, DVL1,
DVL2, DVL3, DYRK1A, ECM1, EDN1, EGF, EGFL7, EGFR, EGR1, EID2, ELAPOR1, ELF1, ELL3, ENPP1, EPHA2, EPN1, EPO, EPS15, EPS15L1, ERBB3, ERRFI1, ESR1, ESR2, EYA1, EZH2,
F2RL1, FAF1, FAIM2, FAM3D, FAM89B, FBN1, FBN2, FBP1, FBXW11, FBXW7, FCRL5, FGA, FGB, FGF10, FGF23, FGF9, FGFR3, FGG, FIGNL1, FKBP1B, FKTN, FLCN, FNIP1, FOXH1, FOXM1,
FOXO1, FOXO3, FOXP1, FRZB, FST, FSTL3, FUZ, FXN, FYN, FZD1, FZD6, G2E3, G3BP1, G3BP2, GAS1, GAS6, GATA1, GATA2, GATA3, GBA1, GCG, GCK, GCLC, GCLM, GDF3,
GDNF, GDPD5, GFRAL, GHRL, GHSR, GIPR, GLG1, GLI1, GLI3, GLIS2, GLRA1, GNAI2, GPC1, GPC3, GPD1L, GPM6B, GPR161, GPR21, GPR37L1, GPRASP1, GPS1, GPS2, GPX1, GRB10, GRB2,
GREM1, GREM2, GRIA1, GRID2IP, GRIK1, GRIK2, GRIK3, GRINA, GRK1, GRK2, GRK3, GRK4, GRK5, GRK6, GRK7, GRM5, GSC, GSK3A, GSK3B, GSTP1, HADH, HCRT, HDAC1, HDAC2, HDAC3,
HECW1, HERPUD1, HEY1, HEY2, HEYL, HGF, HGS, HHEX, HHIP, HIC1, HIF1A, HIF1AN, HIGD1A, HIPK2, HIPK3, HMGB2, HMGCR, HMGXB4, HMOX1, HRG, HSPA5, HSPB1, HTR1B, HTR2A, HTR6,
HTRA1, HTRA2, HTRA3, HTRA4, HTT, HYAL2, HYOU1, ICAM1, IER3, IFI6, IFT122, IFT54, IFT80, IGBP1, IGF1, IGF1R, IGFBP3, IGFBP5, IHH, IKBKG, IL10, IL11, IL18BP, IL19, IL1A,
IL1B, IL1RN, IL33R, IL36RN, IL4, IL6, IL7, ING2, INHA, INHBA, INHBB, INPP5K, INS, INVS, IRAK3, IRF4, IRS1, ISL1, ITCH, ITGA1, ITGA3, ITGA6, ITGAV, ITGB1, ITGB1BP1,
ITPR1, IVNS1ABP, KANK1, KANK2, KCNJ11, KCTD11, KCTD13, KDM1A, KIF26A, KIF7, KLF4, KLHL12, KLK14, KREMEN2, LATS1, LATS2, LAX1, LDLRAD4, LECT2, LEF1, LEMD2, LEMD3, LEP, LEPROT, LGALS3,
LGMN, LGR4, LIF, LIMD1, LITAF, LMBRD1, LMNA, LMO3, LPXN, LRP1, LRP4, LRP6, LRPAP1, LRRK2, LTBP1, LTF, LYN, LZTS1, LZTS2, MAD2L2, MADD, MAGEA1, MAGI2, MAP2K5, MAP3K7,
MAPK14, MAPK7, MAPK8IP1, MAPKAP1, MAPKAPK5, MARVELD3, MBIP, MCC, MCL1, MDFI, MDM2, MECOM, MED12, MEIS3, MEN1, MESP1, MFN2, MGLL, MGRN1, MIDN, MIF, MISO1, MLLT3, MMP3, MMP9,
MMRN2, MNT, MPV17L, MRTFA, MSTN, MTMR4, MTOR, MUC1, MUL1, MYADM, MYC, MYH9, MYOC, NANOG, NANOS3, NCOA5, NCOR1, NDRG2, NDRG4, NDUFA13, NDUFAF2, NDUFS3, NEDD4, NEDD4L, NEURL1,
NEUROD1, NF1, NF2, NFE2L2, NFKBIA, NFKBID, NFKBIL1, NGFR, NHERF1, NHERF2, NKD1, NKD2, NKX2-1, NKX2-5, NKX3-1, NLE1, NLK, NLRC3, NLRC5, NLRP12, NLRP3, NLRP6, NLRX1, NMB, NME5,
NOC2L, NOD2, NODAL, NOG, NOL3, NONO, NOS1, NOS3, NOTCH1, NPC1, NPFF, NPHP3, NPHP4, NPVF, NPY2R, NPY5R, NR0B1, NR1D1, NR1H2, NR1H3, NR3C1, NRARP, NRBP2, NRP1, NUAK1,
NUAK2, NUMB, NUP62, NXN, OFD1, OLFM4, ONECUT1, ONECUT2, OPA1, OPRM1, OPTN, OSM, OTUD7B, P2RX7, PADI2, PAFAH1B1, PAK1IP1, PAK5, PALM, PALM3, PAQR3, PARK7, PARL, PAWR, PBK,
PBLD, PCGF2, PDCD4, PDCD6, PDE3B, PDE8B, PDPK1, PDX1, PEA15, PEG10, PELI3, PER1, PF4, PFDN5, PFKL, PGAP2, PHACTR4, PHB1, PHB2, PHF14, PHIP, PHLDA3, PHPT1, PIAS2, PICK1,
PID1, PIK3AP1, PIK3IP1, PIM3, PIN1, PINK1, PKHD1, PLA2G6, PLAUR, PLCL2, PLEK, PLEKHA1, PLIN5, PLK2, PMEPA1, PPARG, PPEF2, PPIF, PPM1A, PPM1B, PPP1CA, PPP1CB, PPP1CC, PPP1R15A, PPP2CA,
PPP2CB, PPP2R1A, PPP3CA, PRAME, PRAMEF1, PRAMEF15, PRAMEF16, PRAMEF17, PRAMEF2, PRAMEF22, PRAMEF6, PRDM1, PRDM14, PRDM16, PRELID1, PRICKLE1, PRKAA1, PRKAA2, PRKACA, PRKACB, PRKCA, PRKCB, PRKCD, PRKCQ, PRKCZ,
PRKN, PRNP, PRR5L, PSEN1, PSEN2, PSMA1, PSMA2, PSMA3, PSMA4, PSMA5, PSMA6, PSMA7, PSMA8, PSMB1, PSMB10, PSMB11, PSMB2, PSMB3, PSMB4, PSMB5, PSMB6, PSMB7, PSMB8, PSMB9, PSMC1,
PSMC2, PSMC3, PSMC4, PSMC5, PSMC6, PSMD1, PSMD10, PSMD11, PSMD12, PSMD13, PSMD14, PSMD2, PSMD3, PSMD4, PSMD5, PSMD6, PSMD7, PSMD8, PSMD9, PSME1, PSME2, PSME3, PSME4, PSMF1, PTCH1,
PTCH2, PTEN, PTGIR, PTGS2, PTPN1, PTPN11, PTPN2, PTPN22, PTPN6, PTPRC, PTPRE, PTPRJ, PTPRO, PTPRR, PXDN, PYCARD, QSOX1, RAB11FIP1, RAB11FIP3, RAB11FIP5, RAB7A, RAB7B, RABGEF1, RACK1, RAF1,
RANBP9, RAP1A, RAP1B, RAPGEF1, RASA1, RASA2, RASA3, RASA4, RASAL1, RASAL2, RASAL3, RASSF2, RB1, RB1CC1, RBX1, RELA, REST, RFFL, RFX4, RGS1, RGS10, RGS11, RGS12, RGS13, RGS14,
RGS16, RGS17, RGS18, RGS19, RGS2, RGS20, RGS21, RGS22, RGS3, RGS4, RGS5, RGS6, RGS7, RGS7BP, RGS8, RGS9, RGS9BP, RGSL1, RHOH, RIPK1, RITA1, RNF115, RNF126, RNF149, RNF34,
RNF43, ROBO1, ROR2, RORA, RPGRIP1L, RPH3AL, RPS27A, RPS6KA6, RPS6KB1, RRM2B, RRN3, RUNX2, SALL1, SALL3, SCAI, SCFD1, SCG2, SCRT2, SCYL2, SDHAF2, SELENOS, SENP2, SERPINB3, SERPINE1, SERPINE2,
SFRP1, SFRP2, SFRP4, SFRP5, SGMS1, SH3BP4, SH3GL2, SH3KBP1, SH3RF1, SHANK2, SHH, SIAH2, SIGIRR, SIRT1, SIRT4, SIX3, SKI, SKIL, SKOR1, SKOR2, SLA2, SLC24A2, SLC25A5, SLC30A1, SLC35C1,
SLC35F6, SLC6A1, SLC6A4, SLIT2, SLIT3, SMAD2, SMAD3, SMAD6, SMAD7, SMARCA4, SMPD1, SMURF1, SMURF2, SNAI1, SNAI2, SNCA, SNX13, SNX14, SNX25, SNX6, SOCS1, SOCS2, SOCS3, SOCS4, SOCS5,
SOCS6, SOCS7, SOD2, SORL1, SOST, SOSTDC1, SOX10, SOX17, SOX2, SOX9, SPART, SPINK1, SPRED1, SPRED2, SPRED3, SPRY1, SPRY2, SPRY4, SRC, SREBF1, SRF, ST20, STAM, STAM2, STAMBP,
STAT1, STK3, STK38, STK4, STMN3, STRADB, STRAP, STRN3, STUB1, STXBP1, STXBP5L, SUFU, SULF1, SULF2, SYNGAP1, SYNJ2BP, SYT11, SYTL4, SYVN1, TACR2, TAF9, TAF9B, TAOK3, TAX1BP3, TBC1D10C,
TBC1D7, TBX18, TBX20, TCF21, TCF7L2, TERT, TFAP2A, TGFB1, TGFB1I1, TGFB3, TGFBR1, TGFBR2, TGFBR3, TGIF1, THBS1, THY1, TIGAR, TIMP2, TIPE1, TLE1, TLE2, TLE5, TLR4, TLR9, TMBIM1,
TMBIM6, TMEM127, TMEM161A, TMPRSS6, TNF, TNFAIP1, TNFAIP3, TNIP1, TNIP3, TNK1, TNR, TOB1, TP53, TP73, TPT1, TRABD2A, TRABD2B, TRAIP, TRAP1, TRIAP1, TRIB1, TRIM32, TRIM33, TRIM40, TRIM59,
TRIM67, TSC1, TSC2, TSKU, TSPAN6, TULP3, TWIST1, TWSG1, TYRO3, UACA, UBA52, UBASH3A, UBB, UBC, UBE2B, UBR1, UBR2, UCHL1, UCHL5, UCN, UCN2, UCP2, ULK3, UNC5B, URI1,
USP15, USP47, UTS2, VASN, VDAC2, VNN1, VRK3, VWC2, VWC2L, WFS1, WIF1, WNK2, WNT1, WNT11, WNT3A, WNT4, WNT5A, WNT5B, WNT7B, WNT9A, WTIP, WWC1, WWC2, WWC3, WWOX,
WWTR1, XBP1, XDH, XPO1, YAP1, YBX3, ZC3HC1, ZFYVE28, ZFYVE9, ZGPAT, ZMYND11, ZNF366, ZNF385A, ZNF536, ZNF675, ZNRF3

Gene set: negative regulation of cell communication
Any process that decreases the frequency, rate or extent of cell communication. Cell communication is the process that mediates interactions between a cell and its surroundings. Encompasses interactions such as signaling or attachment between one cell and another cell, between a cell and an extracellular matrix, or between a cell and any other aspect of its environment. (Gene Ontology, GO_0010648)
Link: http://amigo.geneontology.org/amigo/term/GO:0010648
